Organism: Macaca mulatta
Source: Gene Ontology annotations
Aspect: molecular function
Evidence codes: IBA biological aspect of ancestor; IEA electronic annotation

Genes annotated directly (2):
- GPI: enables, IEA; IBA
- pgi: enables, IBA; IEA

GO term: glucose-6-phosphate isomerase activity
Catalysis of the reaction: alpha-D-glucose 6-phosphate = beta-D-fructose 6-phosphate.
Identifier: GO:0004347
Parent terms: is a intramolecular oxidoreductase activity, interconverting aldoses and ketoses
